Organism: Homo sapiens
Source: Enrichr library PFOCR Pathways 2023
Set type: genes read from a pathway figure of a published paper
Resource: https://pfocr.wikipathways.org/

Genes (17):
KRT7 SMAD3 OTX2 SMAD1 FOXA2 CDX2 SOX2 DKK1 PAX6 MIXL1 NANOG GBX1 GSC SMAD2 ZIC1 SOX17 PAX3

Set: PMC5412778 F2
Study: PMC5412778
